# X0 lethal

Organism: Caenorhabditis elegans
Source: WormBase phenotype annotations

XO-bearing individuals die preferentially over other animals in the population. In C.elegans, X0 animals die preferentially over XX animals.

Genes whose perturbation gives this phenotype (16):
- anr-1 (ncRNA): (RNAi) WBPaper00040843
- C18A11.14: (allele) WB:WBVar00251838
- dpy-21 (Lysine-specific demethylase 9): (RNAi) WBPaper00006355
- dpy-22 (Mediator of RNA polymerase II transcription subunit 12): (allele) WB:WBVar00143373
- dpy-23 (AP-2 complex subunit mu): (allele) WB:WBVar00143530; (allele) WB:WBVar00146313
- dpy-27 (Chromosome condensation protein dpy-27): (RNAi) WBPaper00040843
- F59G1.10 (ncRNA): (allele) WBPaper00000762
- F59G1.12 (ncRNA): (allele) WBPaper00000762
- F59G1.13 (ncRNA): (allele) WBPaper00000762
- F59G1.4 (LisH domain-containing protein;VQ domain-containing protein): (allele) WBPaper00000762
- let-7 (ncRNA): (allele) WB:WBVar00089036
- lin-4 (ncRNA): (allele) WBPaper00000762
- set-1 (Histone-lysine N-methyltransferase set-1;SET domain-containing protein): (RNAi) WBPaper00040843
- set-4 (Histone-lysine N-methyltransferase Suv4-20): (RNAi) WBPaper00040843
- sex-1 (Steroid hormone receptor family member cnr14): (allele) WBPaper00003262
- xol-1 (XO lethal protein 1): (allele) WBPaper00001077; (allele) WB:WBVar00089172; (allele) WB:WBVar00251838

Identifier: WBPhenotype:0000065
Parent terms: is a sexually dimorphic lethality
